microRNA set: TPR domain binding
Species: Homo sapiens
Database: miEAA, miRPathDB GO Molecular function mature

microRNAs (2):
hsa-miR-6516-3p, hsa-miR-361-5p
